# AMN

Organism: Homo sapiens
Source: Harmonizome dataset Pathway Commons Protein-Protein Interactions
Set type: interacting protein
Association: protein-protein associations from low-throughput or high-throughput protein-protein interaction data
Measurement: association by data aggregation

amnion associated transmembrane protein. The protein encoded by this gene is a type I transmembrane protein. It is thought to modulate bone morphogenetic protein (BMP) receptor function by serving as an accessory or coreceptor, and thus facilitates or hinders BMP binding. It is known that the mouse AMN gene is expressed in the extraembryonic visceral endoderm layer during gastrulation, but it is found to be mutated in amnionless mouse. The encoded protein has sequence similarity to short gastrulation (Sog) and procollagen IIA proteins in Drosophila. [provided by RefSeq, Jul 2008] (NCBI Entrez Gene Database, 81693)

Genes (1):
- STAMBP (STAM binding protein)

Link: http://www.ncbi.nlm.nih.gov/gene/81693
